NDUFAF8 (Homo sapiens): relations recorded in curated interaction databases

NDUFAF8 interacts with ACTG1 (BioGRID) [PMID 28162770]; ATP5F1C (BioGRID) [PMID 27499296]; ATP5F1E (BioGRID) [PMID 27499296]; ATP5PB (BioGRID) [PMID 27499296]; ATP5PD (BioGRID) [PMID 27499296]; ATP5PO (BioGRID) [PMID 27499296]; C1QBP (BioGRID) [PMID 27499296]; CHCHD2 (BioGRID) [PMID 27499296]; CLPB (BioGRID) [PMID 27499296]; COX6A1 (BioGRID) [PMID 27499296]; CPT2 (BioGRID) [PMID 27499296]; DGLUCY (BioGRID) [PMID 27499296]; DHRS4 (BioGRID) [PMID 27499296]; ECH1 (BioGRID) [PMID 27499296]; GAPDHS (BioGRID) [PMID 33961781]; HNRNPA1 (BioGRID) [PMID 28162770]; HNRNPA2B1 (BioGRID) [PMID 28162770]; MRPL54 (BioGRID) [PMID 27499296]; MRPS35 (BioGRID) [PMID 27499296]; NDUFA5 (BioGRID) [PMID 27499296]; NDUFAF5 (IntAct/BioGRID) [PMID 27499296, 28162770, 28514442, 33961781]; NDUFS3 (BioGRID) [PMID 27499296]; NFS1 (BioGRID) [PMID 27499296]; PI4KA (BioGRID) [PMID 27499296]; PMPCA (BioGRID) [PMID 27499296].
NDUFAF8 interacts with PMPCB (BioGRID) [PMID 27499296]; POLDIP2 (BioGRID) [PMID 27499296]; RPL6 (BioGRID) [PMID 28162770]; SLC16A1 (BioGRID) [PMID 27499296]; SPIN1 (BioGRID) [PMID 28162770]; SPINDOC (BioGRID) [PMID 28162770]; STARD7 (BioGRID) [PMID 27499296]; STOML2 (BioGRID) [PMID 27499296]; TIMM50 (BioGRID) [PMID 27499296]; TRUB2 (BioGRID) [PMID 27499296]; TTC19 (IntAct/BioGRID) [PMID 28514442]; TUBA1B (BioGRID) [PMID 28162770]; TUBB (BioGRID) [PMID 28162770]; WDR77 (BioGRID) [PMID 28162770].